Organism: Danio rerio
Source: Gene Ontology annotations
Aspect: biological process
Evidence codes: IMP mutant phenotype

Genes annotated directly (1):
- pax3b (paired box 3b): acts upstream of or within, IMP PMID:36229514

Further genes annotated to more specific terms (1):
- fbxo38 (F-box protein 38)

GO term: regulation of response to tumor cell
Any process that modulates the frequency, rate, or extent of a response to tumor cell.
Identifier: GO:0002834
Synonyms: regulation of response to tumour cell
Parent terms: is a regulation of response to biotic stimulus
Regulates: regulates response to tumor cell
Child terms with annotated genes: positive regulation of response to tumor cell (1); regulation of immune response to tumor cell (1)
